Organism: Caenorhabditis elegans
Source: WormCat

Genes (11):
- cnc-7 (CaeNaCin (Caenorhabditis bacteriocin))
- cnc-10 (CaeNaCin (Caenorhabditis bacteriocin))
- cnc-9 (CaeNaCin (Caenorhabditis bacteriocin))
- cnc-3 (CaeNaCin (Caenorhabditis bacteriocin))
- cnc-5 (CaeNaCin (Caenorhabditis bacteriocin))
- cnc-8 (CaeNaCin (Caenorhabditis bacteriocin))
- cnc-1 (CaeNaCin (Caenorhabditis bacteriocin))
- cnc-4 (CaeNaCin (Caenorhabditis bacteriocin))
- cnc-6 (CaeNaCin (Caenorhabditis bacteriocin))
- cnc-2 (CaeNaCin (Caenorhabditis bacteriocin))
- cnc-11 (CaeNaCin (Caenorhabditis bacteriocin))

Category: Stress response: pathogen: caenacin
